Gene set: K562
Species: Homo sapiens
Database: Harmonizome dataset CCLE Cell Line Gene CNV Profiles
Description: Human chronic myeloid leukemia in blast crisis established from the pleural effusion of a 53-year-old woman with chronic myeloid leukemia (CML) in blast crisis in 1970. (BRENDA Tissue and Enzyme Source Ontology, BTO_0000664)
Set type: cell line
Association: gene-cell line associations by copy number variation of gene across cell lines
Measurement: copy number variation by microarray

High copy number (236):
QRFP, FAM66B, FIBCD1, ABL1, RAB36, FBXW4P1, TMEM181, LAMC3, BCR, FAM78A, USP17L1, AIF1L, USP18, NALF1, GGTLC2, POM121L1P, MIR650, TRIP12, IGLL5, LEPR, NUP214, APLF, KATNIP, MRPL19, SMYD3,
FBXO36, SLC2A4RG, LIME1, ZBTB46, ANKRD62P1-PARP4P3, CCT8L2, TPTEP1, XKR3, PRAME, LOC648691, ZNF280B, ZNF280A, INSYN2B, DOCK2, SEPTIN9, AK5, ESS2, TSSK2, GSC2, SLC25A1, MYO18B, PIP4K2A, LINC00559, MIR622, AKAP13,
TOP3B, PPM1F, DGCR5, DGCR11, DGCR2, RSPH14, GNAZ, MRPL40, CLTCL1, HIRA, NOP53, SNORD23, FBXW2, LOC100288842, PSMD5, CUTALP, TRAF1, PHF19, FHIT, LEPROT, EPHX2, YPEL1, SDF2L1, CCDC116, PPIL2,
YDJC, MIR301B, MIR130B, ZNF883, C22orf39, UFD1, CLDN5, CDC45, LINC00410, GPC5, MAPK1, SPATA6, EPHX1, UBE2L3, LINC00895, MIR17, MIR19B1, MIR18A, MIR19A, MIR20A, MIR92A1, MIR17HG, LINC00379, LINC00339, PLEKHA6,
MAP3K4, SEPT5-GP1BB, SEPTIN5, GP1BB, TRUB2, COQ4, TMEM191C, AGPAT4-IT1, AGPAT4, PI4KAP2, BCRP2, CDC42, VWF, RTL10, ARVCF, TXNRD2, MIR185, MIR4761, CELA3A, CFHR3, SLC12A7, LCN2, CIZ1, BBLN, COMT,
HRG, HIC2, SWI5, GOLGA2, MIR3154, DNM1, MIR199B, TANGO2, DISC1, TSNAX-DISC1, MIR3618, DGCR8, MIR1306, TRMT2A, TBX1, GNB1L, SDCCAG8, RANBP1, ZDHHC8, LOC388849, LINC00896, LOC284865, MIR1286, GPC6, SYT2,
DGCR6L, MIR511, SGMS1, RTN4R, SLC7A4, P2RX6, POM121L4P, TMEM191A, KLHL22, ZNF74, LRRC74BNL, THAP7, LZTR1, THAP7-AS1, AIFM3, MED15, P2RX6P, LRRC74B, VPREB1, SCARF2, PIK3R3, CRKL, CELA3B, TMEM108, SERPIND1,
SNAP29, BMS1P20, LINC00869, PIK3C3, H2BC18, IL17C, MVD, CYBA, MFSD11, C9orf78, TOR1B, TOR1A, FNBP1, PTGES, DOCK4, PI4KA, PRRX2, SNAI3, SNAI3-AS1, RNF166, MIR4722, CTU2, SYK, PIEZO1, MRC1,
LYPD6, BIN1, MMADHC, ARL5A, TMEM231, CHST5, CACNB4, NLGN1, RND3, STAM2, AHI1-DT, LYPD6B, KIF5C, EPC2, USP25, PRPF40A, NUTM2A, SDK1, RIF1, MIR4773-2, MIR4773-1, TNFAIP6, NEB, NMI, RBM43,
ARL6IP6, TRIM64, ZC3H18, AHI1, FMNL2, IGFBP6, PTEN, ZNF502, ZNF501, KIF15, KIAA1143

Low copy number (62):
ZRANB1, TACC2, MIR4296, UNC79, PHF3, NRDE2, ARMH3, ISL2, KCNJ2, TOPBP1, SLC15A5, NALCN, LNX2, CTBP2, DHRS4L2, DIS3L2, LINGO2, IL4R, PTPN14, TPH2, LIPK, KLRC2, RAD51B, CLYBL, LINC01242,
SH3GL2, SIRPB1, PRB2, NOTCH1, ABCA4, LINC01088, DISP1, GPHN, RPL23AP7, FSTL5, SOX14, CLDN18, MIR876, DBR1, A4GNT, C3orf36, MIR873, SRPRB, MRAS, ESYT3, CDV3, BFSP2, MSL2, RYK, TF,
ARMC8, NME9, AMOTL2, MIR4788, ANAPC13, KY, CEP63, PPP2R3A, CEP70, ERICH1, IL20RB, SLCO2A1
